Set: barbed-end actin filament capping
Species: Homo sapiens
Database: Harmonizome dataset GO Biological Process Annotations
Description: The binding of a protein or protein complex to the barbed (or plus) end of an actin filament, thus preventing the addition, exchange or removal of further actin subunits. (Gene Ontology, GO_0051016)
Link: http://amigo.geneontology.org/amigo/term/GO:0051016
Set type: biological process
Association: gene-biological process associations from curated gene annotations
Measurement: association by literature curation

Genes (11):
- ADD1 (adducin 1)
- ADD2 (adducin 2)
- CAPG (capping actin protein, gelsolin like)
- CAPZA1 (capping actin protein of muscle Z-line subunit alpha 1)
- CAPZA2 (capping actin protein of muscle Z-line subunit alpha 2)
- CAPZA3 (capping actin protein of muscle Z-line subunit alpha 3)
- CAPZB (capping actin protein of muscle Z-line subunit beta)
- EPS8 (EGFR pathway substrate 8, signaling adaptor)
- GSN (gelsolin)
- TRIOBP (TRIO and F-actin binding protein)
- TWF2 (twinfilin actin binding protein 2)
